Organism: Homo sapiens
Source: Human Phenotype Ontology gene annotations

Genes in whose patients this phenotype was looked for and not seen (2):
- ITPR3 (inositol 1,4,5-trisphosphate receptor type 3): immunodeficiency 133 (OMIM:621254, 0/5)
- SPINK5 : Netherton syndrome (OMIM:256500, 0/3)

Further genes annotated to more specific terms (74):
- ADA (adenosine deaminase)
- AK2 (adenylate kinase 2)
- ASXL1 (ASXL transcriptional regulator 1)
- ATRX (ATRX chromatin remodeler)
- BCL11B (BCL11 transcription factor B)
- BRAF (B-Raf proto-oncogene, serine/threonine kinase)
- BTNL2 (butyrophilin like 2)
- CAPN3 (calpain 3)
- CARD10 (caspase recruitment domain family member 10)
- CARD11 (caspase recruitment domain family member 11)
- CARD9 (caspase recruitment domain family member 9)
- CASP10 (caspase 10)
- CD247 (CD247 molecule)
- CD3D (CD3 delta subunit of T-cell receptor complex)
- CD3E (CD3 epsilon subunit of T-cell receptor complex)
- CDH23 (cadherin related 23)
- CDSN (corneodesmosin)
- CHD7 (chromodomain helicase DNA binding protein 7)
- CLPB (ClpB family mitochondrial disaggregase)
- DCLRE1C (DNA cross-link repair 1C)
- DOCK8 (dedicator of cytokinesis 8)
- ELANE (elastase, neutrophil expressed)
- EXTL3 (exostosin like glycosyltransferase 3)
- FAS (Fas cell surface death receptor)
- FASLG (Fas ligand)
- FOXP3 (forkhead box P3)
- GFI1 (growth factor independent 1 transcriptional repressor)
- HLA-DRB1 (major histocompatibility complex, class II, DR beta 1)
- IKBKG (inhibitor of nuclear factor kappa B kinase regulatory subunit gamma)
- IL2RG (interleukin 2 receptor subunit gamma)
- IL6ST (interleukin 6 cytokine family signal transducer)
- IL7R (interleukin 7 receptor)
- IPO8 (importin 8)
- IRF4 (interferon regulatory factor 4)
- IRF8 (interferon regulatory factor 8)
- ITGAV (integrin subunit alpha V)
- JAK1 (Janus kinase 1)
- JKAMP (JNK1/MAPK8 associated membrane protein)
- KIT (KIT proto-oncogene, receptor tyrosine kinase)
- NHEJ1 (non-homologous end joining factor 1)
- NLRP1 (NLR family pyrin domain containing 1)
- NLRP3 (NLR family pyrin domain containing 3)
- NR3C1 (nuclear receptor subfamily 3 group C member 1)
- NUDCD3 (NudC domain containing 3)
- OTULIN (OTU deubiquitinase with linear linkage specificity)
- PDGFRA (platelet derived growth factor receptor alpha)
- PGM3 (phosphoglucomutase 3)
- PIK3CG (phosphatidylinositol-4,5-bisphosphate 3-kinase catalytic subunit gamma)
- POLD3 (DNA polymerase delta 3, accessory subunit)
- PSMB10 (proteasome 20S subunit beta 10)
- RAG1 (recombination activating 1)
- RAG2 (recombination activating 2)
- RBM8A (RNA binding motif protein 8A)
- RMRP (RNA component of mitochondrial RNA processing endoribonuclease)
- RNU4ATAC (RNA, U4atac small nuclear)
- RNU6ATAC (RNA, U6atac small nuclear)
- SLC27A4 (solute carrier family 27 member 4)
- SLC46A1 (solute carrier family 46 member 1)
- SPINK5 (serine peptidase inhibitor Kazal type 5)
- SREBF1 (sterol regulatory element binding transcription factor 1)
- SRP19 (signal recognition particle 19)
- SRSF2 (serine and arginine rich splicing factor 2)
- STAT3 (signal transducer and activator of transcription 3)
- STAT6 (signal transducer and activator of transcription 6)
- TBX21 (T-box transcription factor 21)
- TCIRG1 (T cell immune regulator 1, ATPase H+ transporting V0 subunit a3)
- TET2 (tet methylcytosine dioxygenase 2)
- TP53 (tumor protein p53)
- TRAC (T cell receptor alpha constant)
- USP48 (ubiquitin specific peptidase 48)
- USP8 (ubiquitin specific peptidase 8)
- WAS (WASP actin nucleation promoting factor)
- ZAP70 (zeta chain of T cell receptor associated protein kinase 70)
- ZNF341 (zinc finger protein 341)

Phenotype: Abnormal total eosinophil count
Abnormal increase or decrease of absolute number of eosinophils in the blood, per microlitre, compared to a reference range for a given sex and age-group.
Identifier: HP:0020064
Parent terms: is a Abnormal eosinophil morphology; is a Abnormal granulocyte count
Child terms with annotated genes: Increased total eosinophil count (65); Decreased total eosinophil count (10)
